tRNA dihydrouridine synthesis
Xenopus laevis, Gene Ontology annotations

The process whereby a uridine in a transfer RNA is converted to dihydrouridine.

Identifier: GO:0002943
Parent terms: is a tRNA modification
Aspect: biological process
Evidence codes: IEA electronic annotation; ISS sequence or structural similarity

Genes annotated directly (1):
- dus3l.L (dihydrouridine synthase 3-like L homeolog): acts upstream of or within, ISS

Genes annotated directly: acts upstream of or within, IEA (4):
dus2.L, dus1l.S, dus1l.L, dus4l.L
